pulmonary fibrosis
Homo sapiens, Harmonizome dataset HPO Gene-Disease Associations

Link: http://compbio.charite.de/hpoweb/showterm?id=HP:0002206
Set type: phenotype
Association: gene-phenotype associations by mapping disease genes to disease phenotypes
Measurement: association by data aggregation

Genes (29):
AP3B1 SFTPA2 CCN2 NOP10 NR5A1 STX1A TINF2 CAV1 PSMC3IP CFTR HLA-DRB1 RNF168 FSHR DKC1 BMP15 TGFB1 IRF5 KIAA0319L ASAH1 CCR6 PRTN3 TERC DCTN4 HLA-DPB1 HPS1
CTLA4 HPS4 ALMS1 PTPN22
